Phenotype: Broad secondary alveolar ridge
Species: Homo sapiens
Database: Human Phenotype Ontology gene annotations
Identifier: HP:0000216
Synonyms: Secondary alveolar ridges
Parent terms: is a Broad alveolar ridges

Genes with this phenotype in their diseases (2):
- FIG4 (FIG4 phosphoinositide 5-phosphatase): Yunis-Varon syndrome (ORPHA:3472, frequent)
- VAC14 (VAC14 component of PIKFYVE complex): Yunis-Varon syndrome (ORPHA:3472, frequent)
